U2-type spliceosomal complex
Homo sapiens, miEAA, miRPathDB GO Cellular component mature

microRNAs (5):
- hsa-miR-16-5p
- hsa-miR-193b-3p
- hsa-miR-4743-5p
- hsa-miR-615-3p
- hsa-miR-92a-3p
